# Amyotrophy, monomelic

Organism: Homo sapiens
Source: DisGeNET, all sources
Class: Disease or Syndrome

Score 0.3 or more (2):
- CEP126 (centrosomal protein 126)
- CPLANE1 (ciliogenesis and planar polarity effector complex subunit 1)

Score below 0.1, mostly text-mined (13):
SMN1 SMN2 GARS1 DNAJB2 STMN1 CCL2 CCL5 CCL11 SNRPN SOD1 UCN SNURF AIFM1

UMLS: C1865384
